Organism: Caenorhabditis elegans
Source: WormBase anatomy annotations

Genes expressed here (4):
- egl-18 (Putative transcription factor egl-18): WBPaper00004833
- elt-6 (Transcription factor elt-6): WBPaper00004833
- hcp-3 (Histone H3-like centromeric protein hcp-3): uncertain, WBPaper00005281
- ten-1 (EGF-like domain-containing protein;Teneurin-1;Tox-GHH domain-containing protein): WBPaper00025239

Genes expressed here: WBPaper00040986 (11):
- die-1 (C2H2-type domain-containing protein)
- rbm-26 (C3H1-type domain-containing protein;RRM domain-containing protein)
- mnm-2 (Zinc finger protein mnm-2)
- zip-8 (bZIP transcription factor 8)
- eor-1 (C2H2-type domain-containing protein;Zinc finger protein)
- C25D7.10 (TPT domain-containing protein)
- nhr-49 (NR LBD domain-containing protein;Nuclear hormone receptor family member nhr-49)
- ceh-43 (Homeobox domain-containing protein;Homeobox protein ceh-43)
- ceh-41 (Homeobox domain-containing protein)
- unc-130 (Forkhead box protein unc-130)
- myrf-2 (Myelin regulatory factor homolog 2, N-terminal)

Structure: ABplaappap
Embryonic cell of pedigree ABplaappap, precursor of hyp6 syncytium.
Identifier: WBbt:0006243
Parent terms: is a embryonic cell
